# organelle envelope

Organism: Homo sapiens
Source: Harmonizome dataset LOCATE Curated Protein Localization Annotations
Set type: cellular component
Association: protein-cellular component associations from low-throughput or high-throughput protein localization assays
Measurement: association by data aggregation

A double membrane structure enclosing an organelle, including two lipid bilayers and the region between them. In some cases, an organelle envelope may have more than two membranes. (Gene Ontology, GO_0031967)

Genes (90):
QARS, ATP2A3, RUSC1, PLPP7, PRPH, HAX1, NUP35, DNAJC30, FAR1, IFI27, TPO, AIF1L, POLR2M, POM121L9P, NARF, KPNB1, NDC1, SHISA5, SACM1L, CTSB, SUN2, NUP93, MYADML, SEC13, NUP42,
RACK1, PSMF1, TNPO1, LBR, LMNB1, PREX2, TMPO, NUP153, TTLL5, TMEM43, BIK, CANX, DNAAF5, RANBP2, NUP88, SFPQ, EMC2, NXF2, DDX19B, NUP188, LMNA, MGST1, SPCS2, BNIP2, FYTTD1,
IL4I1, SIGMAR1, SREBF1, PRICKLE1, GCOM1, MTMR6, PNKD, GLE1, SUN1, GET4, NXF1, HNRNPH1, AKAP6, PSEN2, AAAS, TOR1A, ANLN, KPNA4, NUP210, NUP37, SPCS2P4, DDX19A, AKT1S1, TRAF3, HSD17B12,
RPL8, DNASE1, DDX5, ATP5F1B, SRPRA, EMD, SUMO2, PPP4R3B, NUP62, PTGER3, EFTUD2, RACGAP1, SYNE2, SCARA3, FAM156A

Link: http://locate.imb.uq.edu.au/searchpages/HumanGO:0031967.shtml
